Transcription factor: KLF9 (KLF transcription factor 9)
Species: Homo sapiens
Database: TFLink, small-scale evidence

Targets (4):
- PDCD5 (programmed cell death 5): chromatin immunoprecipitation assay, inferred by curator [GTRD, ReMap, TRRUST]; PMID 29126285, 29087512, 24173774, 27924024
- PGR (progesterone receptor): inferred by curator [TRRUST]; PMID 29087512, 20463357
- TFAP2A (transcription factor AP-2 alpha): chromatin immunoprecipitation assay, inferred by curator [FANTOM4_via_DoRothEA, GTRD]; PMID 9858544, 27924024, 20211142
- PMAIP1 (phorbol-12-myristate-13-acetate-induced protein 1): chromatin immunoprecipitation assay, inferred by curator [ReMap, TRRUST]; PMID 29126285, 29087512, 22144178
